Set: BRONCHUS
Species: Homo sapiens
Database: Enrichr library TISSUES Experimental 2025
Set type: genes or proteins expressed in a tissue or cell type
Resource: https://tissues.jensenlab.org/Search

Genes (2451):
IFNA1 USP6NL IL1B IL33 WDR44 YPEL5 TCEA3 ZNF540 PDK2 CUTA ARMC8 CDC26 CABP5 SPAG16 GABARAP WDR90 ANKRD13B RTP2 TMC5 ERMP1 N4BP1 MRFAP1 STAM2 YWHAZ CFAP119
MRGPRD PON3 ADGRE3 CIMIP2B CDKN2D TACR1 CREBBP IFT25 RHOC GPD2 TBC1D2B TPGS1 MBTD1 MDM4 LRATD1 NOTO NLRP2 FAM53B SMCR8 ZMYM5 FOXD3 RPS6KB2 MAPDA ZNF451 SERPINE1
GRIN2D GIPC2 PPIL2 TTC31 SLC7A5 SH3BGRL3 DNAI7 UCP3 HECW1 GRTP1 PPP2R3A DMXL2 LGSN SENP1 LDLRAD4 APOBEC3A_B LRTM3 SUGP1 GALNT3 KTI12 SPATS2L RCBTB2 ZNF529 PABPN1 RMND1
NF1 PRDM8 KTN1 CCP110 CYFIP1 KANK1 TRAP1 TMEM74 TPT1 TMEM161A CROCC2 ZNF544 OAZ1 GNPTAB H3-3B CD3D HNRNPC ANXA3 MBD5 DISP3 GMPS COX7A2 USP20 DYNC2H1 NOP58
LSM1 VPS26C FBXO33 PHF14 GLB1L TDRKH RPS27L PERP HSPA9 TPM4 TOMM20 PDS5B CHODL MAB21L3 ZNF638 DEPDC7 DPPA2 FGF9 CSRNP3 PAIP2B PIDD1 SUMO1 DPYSL4 POGZ RPS4X
JMY TFB2M RPL37A PRR13 LCNL1 OLR1 FSTL4 HGSNAT ENDOD1 BNIP3L ANP32B TRIM46 BIRC7 PPP4R4 SERPINB5 TMEM182 ATXN7L2 CCDC7 ZNF66 SRP9 PIK3CA ENTPD8 HEY2 ZNF582 MAP3K19
ZSCAN30 DGKQ KRTAP8-1 ALG1 GTF2A2 TNFRSF1A HMGN4 MS4A8 KDM3B PTMA NDUFA12 UQCRQ KRT79 TTLL1 MRTFB NMRAL1 H2AC12 LRRC45 GPC6 RTP3 PRDM14 PGPEP1 WRAP53 TNFSF10 CPAMD8
TEX55 NUFIP2 SETDB2 ZBTB3 RUNDC3A ZNF28 UBE2E1 BBS9 PIGB ATP1B1 SAXO5 LMO7 NFS1 RUNDC3B HINT2 GJA1 TALDO1 SLC7A3 PHIP DNAJC1 TDO2 MSANTD2 ANKRD30A CSRNP2 GPR139
RPL36A PRR11 ENTREP1 KIN MYO5B CIAO2A RAB23 NAA50 APBA2 KSR1 FAM185A PDCD1LG2 PCGF3 TMEM67 TRPM7 SLC19A3 SRRM3 BUD13 RSPO3 AGR2 SF3B2 ATF5 LPCAT1 KLHL11 UPF1
ELOC ACER1 TTC32 PALD1 GABRA4 PRR12 CUX2 CYP4B1 CHCHD6 PCDHB12 ZNF250 GPATCH8 ARSD GLRX TUBGCP3 PNPLA8 ISOC2 NCOA5 USF1 ARHGAP11A SDC2 MTMR10 SYNE1 IFI35 CGREF1
VMO1 GTF2H3 ALG8 TEF CCDC121 ANKRD13D IFNA5 MYL6B ACVR1 PUSL1 IFNA6 IL18R1 THOP1 SLC7A6OS KIF25 CCDC124 QRSL1 UCK1 ZNFX1 NDUFB4 EIF3CL SMG1 DLL3 HEXIM1 EIF2S1
PDE8A HIGD1A DSTYK EIF4A2 LRRC43 MIF4GD TBX18 ACHE CDC37L1 COPS7B WBP4 TREML2 CA13 SLC51B PRMT7 PLAAT3 RETNLB MYO5C PICK1 BUB1 GLYATL2 SF3B5 TTI2 MUC5B INSYN2B
EDDM3B TRIP4 HMGB1 ZIK1 CCT3 MALSU1 APBA3 MPZL3 GPR21 CLIP2 SMCO3 CS AKR1C3 SPDL1 HAAO NUP210L SERTAD1 OSGEPL1 GTF3A IFT38 CACNA1E H1-4 GTPBP1 AARD PCDHAC2
GSR MAGEB17 BPIFB1 PCDH8 CLDND2 EIF2B4 ATRAID KIAA1549 ZNF71 OTOR VCF2 NDUFA3 MFSD6L PITPNC1 NAP1L1 LEO1 SETD4 TBC1D13 AGPAT4 DCN FAM25G MROH2A THUMPD2 PARM1 HNMT
EOGT SURF6 KIAA0586 BLVRA SHISA6 KATNA1 LACTB2 VCP RHOU EP400 GCC2 SNX30 COX7B PROKR1 ZBTB21 SMG6 PCNT PTPN7 CEBPB TOPBP1 DDIT4 ATP5F1E NSUN6 ZNF512B ARSA
ZSCAN20 ASCC2 MUC16 COQ3 RPAP2 ABAT CIMAP1B PALMD GOLGB1 MAML2 MCHR1 LRRC75B C4BPB RHPN1 GPR83 SAC3D1 OTUD7A RAMAC FDXR TMEM143 CCDC134 MCTS1 ORC5 SENP7 LMNB1
PELP1 TLDC2 ZNF420 DNAH9 PDZD9 PLA2G5 ACSS1 LMAN2L FIGN DNAJC3 UBL5 YBX1 TMEM231 MGP ILRUN KRT24 LRRC3 UNC93B1 OXR1 IL36R ZNF470 TBC1D19 AOPEP NR2F1 PAXX
COX5B CASP5 PCDHA4 RPLP0 VWC2 ARCN1 ACAD8 ACSS3 WIZ PIAS1 BTN2A1 APRT TTLL7 NSUN3 DYNLL1 GDF10 TLR9 GPATCH2L HEMK1 LOC102723655 ZNF660 MX1 TRIM67 NFYB LSM5
DBX2 SIM2 CALM2 KLF9 PCMTD2 CHTOP CNIH4 GLYCTK DLGAP1 TESK2 RAN RPL22 SYMPK ARMC9 FMR1 RNPS1 TMC7 PCGF1 PRMT8 REST SLC22A25 SRP72 SLC35B4 PPP1R14B BCAS1
CC2D1A FFAR4 SPTY2D1 NHERF2 VSIR DPH2 GRHL2 KASH5 ZNF37A COPB2 ZSCAN16 TRIM68 UPRT HAUS8 PHF11 FAXDC2 TRIM17 WFDC1 INPP4A RPS13 RPL35A CFAP251 CHRNA4 HSCB ZNF239
SNRPB EIF2B2 LRAT AJAP1 RPS18 CHD4 ARF3 PPAN-P2RY11 SLC6A4 BYSL MRAP GUCY2C GUK1 HEMK2 RLN3 SARNP ACADM HSPA1B PWP2 IGFBP7 SECISBP2L HAL INSM2 SLC25A27 PAX6
OR51M1 G3BP1 EDA ZBTB8A PIP4P2 CCDC60 SLC6A14 SPATA33 HARS1 TKT BCKDHA HEPN1 CD300LG ADGRE1 CDHR4 ADAMTS13 ENOX1 WNT6 OTULIN CAV2 BTBD9 MRPL55 SLC43A1 NLRP7 AP3S1
PLK5 PTGR2 SIGLECL1 FXYD5 ARHGDIG OR10G3 WNT7B ALCAM NDUFA11 MYOM2 ZNF644 DNAAF1 CFAP161 JDP2 CORO2A SSTR3 DHCR24 PTPN9 SPRYD7 APH1A KALRN UBE2QL1 MORF4L2 SPAG8 SCGB2B2
EPG5 ELP2 ACAP1 RAD23B CARTPT TRABD SPG21 PNLIPRP3 CTNNA1 CAPRIN1 SUMF1 ZNF559 C1QTNF2 JKAMP TMEM116 LRP10 USP42 INO80E ADGRF4 CYP27A1 SSR2 GYG1 GGACT ARL15 RHOJ
RPS3A DDAH1 ANKRD33B EIF2AK3 EIF2S2 GCC1 TMEM233 NDUFC1 NME4 IDH3A GRK3 DDIT3 OAZ3 NCS1 CCNJL ABCG8 RAB3D NYNRIN LDHD GPR173 NDUFB6 ELF3 ATOX1 KRT40 ZBTB35
S100Z RBIS TLE1 KLHL4 AARS2 FAM186A VRTN BDH1 KLRG2 CWC22 DTHD1 PLD4 MYBBP1A TRO TMEM26 SH3D19 GOLIM4 EEF2 CALCR MEF2D E2F4 HDX LYPD2 HNRNPAB RCN1
ATP5MF HOXC5 TIMM10B BCO1 CLYBL CITED2 DRAXIN PSME2 DNAH7 ZCCHC10 CCDC181 WDR83OS ESPL1 MTPAP METTL21C SMCO1 CBX8 RDH14 SNX16 MEA1 MSMP VIM SERF1A KRT5 DARS2
PLD6 PDZRN3 MTIF3 RRP15 COTL1 ERCC1 AKAP7 TMEM8B KDM7A CATSPERB B9D1 CNBD2 RTP4 SPEF2 TMEM123 ABHD2 TBC1D20 CCDC198 TSPYL4 CYP46A1 SERPINE2 FCHSD1 CES1 SCTR SP100
LRBA SPINDOC TMC4 DDX23 PURG LSAMP URB1 SENP8 GCSAML SMG8 ANXA9 DRD1 ARHGAP12 SFTPA2 LMNTD1 PDK4 CCDC9B RNF14 INO80B MSI1 CBLL1 SRP14 MRPL24 STING1 POLD2
KRT71 PXMP4 IMMP1L PCBP2 ARPP19 ACTR10 DLX2 KDM8 LRRC3B KIF16B LENEP ENO4 SNX33 UQCRFS1 ZNF346 RALGAPA2 AP3M2 NEMF NPY4R2 NDUFB1 PCOLCE2 MRPS22 RAPGEF5 IL13RA1 GIPC3
RPAP3 SPECC1 IFNA13 FOXA1 HMGB3 RFPL4AL1 HNF4G SCOC DOK7 ZNF827 PDSS2 UMAD1 ZC3H15 TIMCC SPACA9 NUP214 POLR2B GALNT12 MCTP2 UAP1L1 ZFHX4 RITA1 ZNF608 CYP1A1 ZNF85
MSMB DLEC1 EPHB2 ZC3H18 SLC18B1 TNFSF13B SPZ1 MRPL14 SOWAHA GON4L ZBTB48 SINHCAF UBE2W ZNF668 MSX1 ZMYND19 RBL2 AP1G1 ALOX5 KMT2A ZNF70 SENP2 H3-5 EPB41L1 GGT6
EXTL1 PHF12 KANK4 PHACTR3 HINT1 SELENOH TBCC DYNLT2B PIGH SORCS1 ESM1 ZFP28 SKA1 RRN3 CALHM3 PCDHB8 GALNT8 TSLIG3B SLC34A2 ZCCHC4 IFFO2 GMPR LLGL2 COG7 CARD8
NREP MMP26 CLIC1 IL25 ANXA1 ESR2 CDNF RPUSD2 IFNA7 SAAL1 OTP TRIAP1 SCNN1D CLCN6 COX6C NOBOX AARS1 GMCL1 NT5DC4 FGFBP1 ROMO1 ERP29 SLC66A1 FAAP24 DDX60
CYP51A1 CIMIP2A KCNJ2 DYNLT1 TRIP12 ZFP2 SLC25A12 ARHGDIB DCPS ECHS1 MRGPRG NONO PAPSS1 TMEM230 MYEF2 MICOS10 EPS8 TPST1 DIPK2A MPHOSPH8 AIM2 GABRE FOXF1 OGDHL CDC14A
PRAG1 DMAC2L GUCA1B PUS1 BOD1 TEKT1 ATP5MC3 VPS52 CCDC142 FAM9C CCDC102B CPSF2 PTPN2 CCAR2 LIN7B ST13 FGF7 UQCR10 NHEJ1 HIF3A LRCH3 TMPRSS3 AKAIN1 YIPF4 STXBP5
MARCHF8 ITPRIPL1 CCNT2 PDE11A KIAA0753 CYP2R1 ANKUB1 ZFAND2A SLFN5 IFI27L2 SMIM20 AADACL4 CT83 POLR3A PHF2 IKZF2 CPNE8 STARD10 SPINT2 TRPM6 STX8 KRTCAP3 MAP3K6 PRDX1 FIS1
NDUFV2 NEDD8 MSANTD4 CLEC16A ZFYVE19 KCNA10 XRCC4 MAP3K8 CLOCK CFAP70 ZNF569 FAAH2 ATP6V0C IFNA10 GNAI3 ZNF628 KIF23 MECR PPOX TRPC1 NEUROG2 TSG101 BSPH1 SLC12A8 NSFL1C
SERBP1 ZNF598 ADIPOR1 RBMS2 GATA4 ADGRG3 CCT7 DNAJC4 AFAP1L1 ERMAP CACNA1G NBAS HDDC3 CELSR2 ANXA5 GPR31 TMEM205 PDE6A SDHAF2 RAB33B TOM1 COQ4 FER1L6 CNBP CCKAR
TBL1X ATAD3B NPY5R RASSF2 DCAF8L1 CEP350 OR10X1 KCNJ16 MEIS3 ARV1 NDUFB11 NDUFAF2 CYREN RPIA EIF1B FCMR RBM38 ZCCHC8 OSCP1 NMNAT2 GOLT1A MFNG SLC22A7 INO80D TRIP11
RAB38 FSIP1 GSTO1 RHBDD3 JARID2 LRRC73 GTF2H5 ARL6IP4 SMPDL3A ZSCAN2 ERH RPS12 ARHGEF15 ETNK1 ACTL8 ERICH5 EIF4A3 PRODH NANOS1 MAP3K4 PEX5 SET ZNF618 MRPL52 ZNF140
CHCHD1 JHY RASSF8 PTGS2 ZNF677 HPS1 POTEG SCAMP4 RAP1B CADPS DDAH2 UBLCP1 SYT2 EEF1D SLC46A3 FCSK UBASH3B PSMB5 DCP1B RPL23 SPRY4 ADCY1 TOPORS TMEM88 DMBX1
CD59 H2BC18 HSF1 SOX2 HAUS1 PLET1 LSMEM1 CTF1 KLHL31 FBXO44 HTR1F BSCL2 POGK YAF2 UBR7 TJP3 CEBPD ZNF44 ZNF219 ABCD2 MVK OSBP2 HAUS5 CRY2 GLIPR1L2
NDUFS4 THRSP ADAMTS10 PSMC2 TRAK2 STXBP2 CIAO1 NUMB TBATA PLAU ANKRD39 SESN2 SLC12A2 XPA APOL5 OXTR IL3RA AIMP2 RPS16 SAMD15 FPGS LOC100288966 ATP5PD GPR160 ALKBH1
TRIM23 TMOD3 ING5 SCN1A ZBTB10 TMEM9 RBP7 EFNA2 HIPK2 ZER1 JAM3 KCND3 GPR62 FAM120AOS NUMA1 ZRANB3 SNAP47 TMEM38B COPS5 SLC27A4 SF3A2 GMDS CKMT1A PSMB1 IQCK
BICC1 GPR75-ASB3 TAS1R1 ZNF570 HSPD1 AKT1S1 NKPD1 RSPH9 MBTPS2 NDUFS6 FZR1 SLITRK6 CDCA2 ESD EFEMP1 GCM2 SALL1 NMD3 CFAP57 SHPRH GCDH TULP4 DAD1 PFKP KRT7
TNPO1 FAM89A RHOBTB1 CARD14 IRAK1BP1 VWA2 SSX2 GCNT1 SNCAIP TXK CCDC167 KLF3 MMAA ALDH1B1 MYCBP MON1B CDC73 MAN2B1 GARIN6 MED26 COL11A1 MYOG ARHGAP40 LHX1 CAPN9
RFX3 CSNK2B ZCRB1 IFT54 ATXN2 SRSF1 TM6SF1 PILRA POC5 HOXC8 ATP5F1A EXOC7 RAET1E GALE ANKRD49 ZNRF1 C1GALT1 MCAT CAMK2N2 IQCE RPA3 ACSL3 SNAI2 ZNF592 CBLL2
MAP3K1 ESCO1 POLR3B SEMA3E KRT16 SERINC4 LRRC53 PEX19 MYO1H NELFA PNLDC1 EIF4H ALLC UBL4B LKAAEAR1 ZNF573 PSMB2 TBC1D15 PLXNB1 COL20A1 ABCB8 MPP7 FAIM BAG3 ZNF345
INSRR MTCH1 MAGED1 SFRP2 AGRP STAU1 LRP11 RPS25 KARS1 HDAC9 MROH9 HUNK RPL5 ANKRD44 ZKSCAN2 LRRC8C MGST3 IL13 TMEM248 CBR3 CTDSPL2 MYSM1 LXN H1-1 ZNF740
RPL14 HPS3 LRFN2 OCIAD1 KCTD20 KPNA7 RPAP1 PRR36 BCDIN3D ESRRA NEK5 ANKRD61 GVQW3 CDK12 GLIPR2 UNG ERCC4 MRPL23 COA1 CCDC89 KRT83 GTF2E1 IMP4 MFSD8 GOLGA7B
GMPR2 KBTBD4 TMEM39B CHGA PHOSPHO2 CCDC12 MTRF1L UQCC1 OBI1 DDIAS DDX20 TPPP NPVF TMEM59 BTBD8 RPS6KA6 HSP90AB1 PRICKLE3 WASF3 UCN3 PIH1D2 ADGRG4 ESRP2 PLIN4 CCDC39
RBBP7 CPSF4L MCM5 SERGEF ROBO2 PCMT1 FHIP1A FGD6 CARHSP1 NPFFR1 GPRASP2 MRPL42 POLR2C MRE11 ZNF513 IFT122 MOCS2 ECI1 PSTPIP2 CETN1 LCN2 BCKDK EEF1AKMT3 COMMD3 ARHGEF38
LRRC26 STX16 TEX12 CNOT6L KIAA1217 EID2B FGFR1OP2 FOXN1 DENND2C SLCO1B1 SREK1IP1 PLEKHS1 ANKS1B KCNH5 IER5 EML6 CCDC170 IFT22 USP28 SIGIRR DNALI1 UBTF PHF3 KHDC3L BCL6B
CEP72 RLIM RPS6KA5 RRAD KLHL6 PRR15L RND3 CLDN12 DCAF13 CCDC91 STOML3 NUCKS1 VAPA MRAP2 SLC27A2 HYOU1 HTR1D TMEM229B SNRPD3 EN1 TDRP H3C13 LYRM7 ZNF844 VMP1
ZNF169 FAM217B SEPTIN8 EME1 NIPAL3 RPL39 WWC3 OR4C3 PPEF2 PPP4R1 COX7A2L FAU NPM1 CKS2 ASTL MTFR1L TBX10 C1RL ZNF362 TEKT2 CLDN9 UBE2H KCTD10 GPATCH2 TUBG2
GYS2 S1PR1 SLC30A7 KLC4 UBTD2 CAPNS1 PIGQ PLAAT5 RINT1 CCNG1 ZNF831 SCN2B MRPL44 TMEM14B CDCA7 TOP3A CNTD1 IFNLR1 RHBDL1 DNAL1 RPGRIP1 GGN CLDN8 FITM1 NXNL1
HES3 TOGARAM2 FMN2 CCDC88C ATP5MJ MVB12B TSHZ3 TCOF1 LGALS1 LRRC8A SUPT7L KCNE4 NDUFS2 NNT RPL26L1 ZNF146 SFPQ NFKBID PVRIG EFCAB3 KRT75 DYM MAPK4 CCDC158 UBE2D3
BMPR2 SLC41A3 SKP1 IFNA2 HMX2 PLA2G6 SEC11C DMRTA2 ARPC1A HAP1 BLVRB ZNF672 MORN4 ZBED11 BACH2 TUBGCP6 CCR9 HDGF GINS4 ZNF580 TARS1 TMEM266 SARS2 ARFGAP2 LAMTOR5
OTUD6B RBL1 ZDHHC23 DNAJB14 CBX4 TBCEL SLC17A3 GALNT6 RPL26 PIK3C2B PCNP MTA2 UNC93A ZMAT5 GLOD5 CDK9 IRF2BP2 BUD31 SLC3A2 LRRC63 LRRC23 LARGE1 GADD45A EXD3 ZBTB14
SLC20A2 FST ABCA10 HAUS3 RAB41 ZNF782 INPPL1 SCAPER NME2 KIAA1671 OR51Q1 GLT6D1 DRICH1 PCP4 ZNF792 IL7 ZNF839 SNTN BEND4 DRC9 BOC TRANK1 ZNF665 ZBTB26 TRABD2A
PSMB7 MUC4 NCOA6 HAUS6 GABPB1 KATNAL1 EXO5 NQO1 GJD4 SYT17 SDHAF4 RPS7 ANKRD12 ADGRD1 TMBIM6 POLR2L ZBED4 DHRS9 CYTIP CSTF1 GABRB1 MED13L DBNL RCAN2 ZKSCAN8
MAP9 ZNF683 UBA2 SDR16C5 BLM LYSMD3 RPL36AL NUDC LAGE3 STARD3 GBA1 MCU NDUFB10 MRPL49 RPS24 PDZD4 SEMA6A TSC22D1 UCKL1 LSM11 EVI5 ABCA12 OTUB1 ZNF626 DPH7
EVI5L KRT19 SYT5 DDR1 IFNA8 ATP5MK HYCC1 POLR2F KHDC4 SLX9 SRPX2 ENTPD4 ADCK2 PNMA8A MCOLN1 TEP1 MROH1 NCAN BASP1 SERPINB6 BICDL2 MTRES1 SYNRG MN1 LYZ
ENTREP2 RAD51 CEP97 CRIPT NCKAP5L CYB5D1 RSPH14 CELSR3 SLC4A2 MAP7D2 VASP RBBP5 DIRAS1 KIF2A PKM PRR33 VAMP3 KRT76 MNS1 FKBP14 TP53BP2 APPL2 MAN1B1 SAMHD1 LIN7C
FAM177A1 KSR2 SCARF1 GFRA3 CENPE MS4A6A MCCD1 CIBAR2 SCD IP6K2 SERPINB3 ARHGEF3 CPXCR1 TTBK1 CNTF POLR1F TPH2 CHRNA3 MFHAS1 BRIX1 ZNF669 TNFRSF10B IFNGR2 CRISPLD1 TNK2
IRX6 NOA1 ELF2 EMSY PSMA4 BBS10 TULP2 COQ8A INTS8 IFT70B CNNM3 ZGRF1 HDGFL2 PHTF1 EVC2 TMEM94 OR4X2 H3C7 SAMD4A TOP2B H1-2 NME6 DNAI1 XKR6 APOBEC3H
ESYT1 PALB2 PCBD2 NARS1 DNAI4 RPL37 ITGA11 CDIPT SIX1 CTNNAL1 GPR150 GHDC DHFR2 TIGD6 SLC35D3 RPS19 PPP1R37 RYR3 OR1Q1 FAM91A1 ZCWPW2 SNX18 SDSL YWHAQ FBXO38
CCNT1 ARHGAP15 CLK4 PLA2G15 CLMN ATP6V1D KLHDC8A UTP25 SEPTIN10 ANKRD45 FAM13A GTF2IRD1 GARIN1B CFAP157 ARRDC4 PCBP3 SNAI1 RAB6C U2AF1L4 LZTS2 CEP78 MGMT FBL FSIP2 PRRC1
VSTM5 PDE3B SEPHS1 SMAD9 ZBED8L ZNF695 EDC4 WNT2 IFNA4 SARAF SLC41A1 NR5A2 MARCHF2 NODAL RGS2 EXOC5 POSTN UTS2B TINAG CFAP52 SPINK8 SNRPF PEDS1 PRKAB2 ZBTB5
MATK HNRNPH2 CDH20 COXFA4 KDM1A CACNG1 TXNL4A TCIRG1 TCTN2 RPLP1 ZNF197 EFHC1 RBMXL1 GATA6 SAMD14 GPR19 ZXDA CCDC68 SEC24D PPP1R3D ZNF222 DPAGT1 ZXDB TAX1BP1 TSC22D3
ZSWIM8 FAM9B PSMD2 UBE3B ARL6IP5 RIMS2 UFC1 EPS15L1 PSKH1 AGAP2 IFNA14 TMEM60 ZNF282 VLDLR IRX1 ZMYM2 IFT20 AP2A2 WFDC2 ZDHHC18 DIRAS2 PIF1 TSPAN32 FAM111A ADAM29
INSIG1 OCRL SMAD5 FKBP10 CACTIN FAXC MDH1B UTRN TMSB4X RPUSD4 KIF5C MAP3K7CL TGFBI IRAK3 XK CHI3L2 TOMM7 ZYG11A CARD16 CDK5RAP2 VOPP1 CYP7B1 PPP2R1B ZC4H2 SWSAP1
SLC22A24 LGI1 CERT1 GLO1 ILF2 FGFBP2 EIF3F GPR137C TBC1D23 IFNA17 CCDC150 CTTNBP2NL PELI2 CCDC40 FAM180A XYLT1 DTNB UPK1B VTA1 GAS2L2 MROH8 FANCL ZFP69B TACSTD2 PRMT6
TRMT61B HIF1A ASNS LMO2 GPR132 ERLIN2 RGS4 ATM FAM161A PLIN3 NAIP SSMEM1 SELENOF BAZ2B BARHL1 P2RX2 KRT37 FMNL2 THRAP3 THAP2 MDM2 CPED1 POTEC NCOA1 RUFY2
MYL6 BOLA1 DGLUCY POLK FAM133A LUC7L2 CLCA2 SMYD4 PCLAF FHDC1 ENPP4 SRSF9 SKIL RIC8B SLC25A18 SPICE1 ZNF514 BCL9 CLDN6 STYXL1 PDXP IFNA16 ENTPD2 CRISPLD2 SAYSD1
ARHGAP45 MDH2 RIC3 FHIP2A AKAP1 KIAA1328 COX6B1 TKTL2 PDCD2 WWC2 TFF3 SAXO2 SPANXB1 NUDT14 SMOC1 RGMA SRI MAP3K11 CCND2 TIMM29 MYO1A CISD3 TMC2 NPS SPCS2
CCDC160 APLP2 PPWD1 ZNF280A OAT PIK3R3 CRY1 XRCC6 MOB2 ZNF81 RGL4 ZNF233 SMTNL1 HCFC2 ROBO3 ZNF646 DHX58 SSTR2 PCDHB6 SEC61G ARID5A RBKS COX5A SENP6 ATP6V0E1
CCDC172 GNPAT RFPL4A MYNN UBE2V1 ITGB1 S100A8 FOXA2 SRPX H1-3 POTEH CRELD1 AAGAB ANKRD46 MAPRE3 ST6GALNAC1 POLD3 SERPINB2 HMBOX1 BNIPL TSPAN1 ZNF18 UBXN7 IL36RN RAB12
AP2S1 DEPDC4 RARRES1 FOS FOXJ1 IPCEF1 KIF2C MTFMT LMNA RCOR3 UQCRC1 TIFA TTC17 ATP5PF BHLHA9 FANCE H3-4 EVI2A FANCI SPATA9 TMEM147 SLC39A9 MAP7 SPRR1B MRPS26
RXRB ZNF22 TM4SF5 LZTFL1 ALYREF NLRP4 PCSK2 IZUMO3 KNTC1 DNAI2 ARF4 ZNF207 CKS1B CD1B LNPK ZBTB17 CIP2A ANO3 POTEB3 HTRA1 CNTN3 DACT2 CCNC FOXN4 TPPP2
DRC7 ADAD1 CWC25 FHIP1B DHX15 GPR87 EIF6 ABCA9 MTUS2 PLAC8 CREBL2 CHMP5 NUPR1 CRH TLX3 TMEM237 ATXN1 ZSWIM7 ERICH3 DGCR8 CHP2 HOXB9 NSUN5 DERL3 DCTN2
CNOT4 OVCH1 ASRGL1 GRXCR1 BEGAIN CABP7 AXIN1 SRSF2 CAB39 CDH12 TRIM25 TRMT5 TMUB2 ZNF609 TMEM171 AGBL4 MRPL1 TCTA STAU2 ALDH1A1 NLRP11 PPIB CHD9 MGRN1 GAREM2
MTMR12 ZNF407 ADAMTS1 ZNF667 TFPI2 HNRNPK RPL27 ARMC5 TMEM17 CES5A STX11 ZNF518B ZNF3 DUSP6 OVOL3 CPXM2 SLC4A8 ZNF586 SERP1 ZNF268 ZNF780A CDKN1C PLA2G4C HDAC2 TRMT2A
SLC6A8 WDR82 CREB1 LRRC14 RNF43 CENPI CAMK1D THOC3 MKX HOXA1 TNFSF18 TMEM215 RNF122 ULK3 SLC25A30 PLXDC1 TAF5 HEATR9 LRRC61 CIBAR1 OR2D3 CEP76 RIIAD1 S100A11 GALNS
FILIP1L LPAR6 IFT70A ATP9B COL19A1 SEC11A RAB6A REC8 GOT1L1 COX4I1 FIG4 ANKRD13A BAHCC1 SLITRK5 PFKM DNAJC13 ATG4B KIF5B VDAC3 TTC38 TMEM200A ZNF623 FOXP4 ERN1 PLAAT2
ERCC3 EIF3J SUPT20H QSOX2 VANGL1 FLT3 LSM3 LRRC59 PHF23 KCNK3 IDI1 REL AMZ2 CTXN1 NAE1 CCDC69 SNRNP35 GM2A WARS1 GAL3ST4 NRP1 OR51T1 TCEA2 TMA7 EIF3K
ANKRD23 FMO1 RASGRF2 ZNF780B FLOT1 KLK10 XKRX KRT86 LRIT3 UPP1 SLC38A6 AMZ1 ALDH9A1 MMUT NUP155 PRKACG EXOG FGL1 TGM5 EIF1AX EMCN SPX SERPINB4 MORC3 LARP4B
NDUFA10 TMSB10 DCTN1 GBGT1 WSB2 RUBCN SELENBP1 RSPH10B STARD8 SMN2 PLEKHA7 ADAMTS20 SNRPG KIF3A CDC25A EFCAB10 GKN1 MARCHF10 TRIR ZNF474 NT5E LYPLAL1 PRAME ZKSCAN1 COLEC10
ROBO1 GLI2 SLC12A4 OR8K1 TAF1A GPR135 LRRC57 CABCOCO1 TTLL6 ATP5ME ST3GAL6 SLAIN1 PFDN5 MYD88 GMEB1 MCM3AP ANKRD34B PITPNB DLGAP2 SLC25A53 TIMM44 IFNA21 MRRF HIF1AN CHKA
PDZD8 INTS6L CANX NANOS3 CTNS BLTP3A ESF1 DCC SCGB1A1 ATAD3A STK26 SPIDR HMGN5 CROCC NLK RPGRIP1L SS18L1 IRF9 ADAMTS12 PPT1 AGBL1 DSG2 CASTOR2 RPSA EPSTI1
ORMDL2 XPNPEP3 RDH13 YME1L1 NOP2 TIPRL UQCRB CAMK1G MIER1 CAPN2 HIBADH KCNJ13 ARL13B FHAD1 IKBKG VWA3A HEXB BBC3 TMEM35B HESX1 OTUD6A PCSK6 ID1 SERAC1 CEACAM4
RAD51B RPS11 FUOM RPL6 RIOK2 KLB THG1L DNA2 EYA2 EIF1 FARP2 GLYR1 DCHS2 TMED9 P2RY2 TMED4 ERLIN1 SELENOW TRIM73 NTN3 SAMD4B TVP23A SAXO4 APBA1 SH2D5
PLEKHG1 LCOR USP44 ASB10 FUS ROPN1L PJVK RAVER2 ZNF438 POU6F1 SMAP1 PKP4 ADCY6 RAP2A GNAI2 CIAO2B ABCC10 CBFA2T2 ATP5IF1 SLC61A1 NXPE3 ANGPTL6 TEX14 MCF2 BAMBI
PCSK4 ZNF487 CNOT7 SPAG6 DIS3 RTRAF OR10Q1 PALLD DUS4L MAST3 ALG9 DDX52 TCP11L1 CIB4 WNK4 NPHP4 GSC2 ABCA7 HSBP1L1 PCYT2 ZNF706 PECR DNAAF6 BRF2 CLXN
TSPAN12 ATP23 CDC42SE1 TBX19 INIP RNF4 EIF3G SYNJ2 FAM161B ARMC3 COA3 RPS14 ELOB ST6GALNAC2 FLAD1 S100A5 GPATCH4 DZIP1L ZNF707 PRDM5 BRPF3 S100A2 NUDT17 NME5 EFCAB6
SLC35F4 HNRNPA2B1 FZD1 LSM4 NLRP13 NDOR1 MRAS BLCAP ZCCHC2 DAPL1 OR13C3 PPP1R12C FFAR3 SLC36A4 GOLGA6L4 RERGL CLTC TSHZ1 TGFBR2 DFFB DNAH5 CLRN3 MTMR2 UNC5CL NPM2
DNPEP EPHX3 USP30 TRIM35 IER3 ABCG4 PREB LAPTM4B SLC25A37 HSP90B1 PTDSS1 TBX4 PLCB2 DNAJB13 CCDC15 MFSD6 SUCLG1 NWD2 ZSCAN18 HSPA1A CMYA5 USP36 MAP3K15 FLCN PIGR
KAT6B
